# pkcbeta

Organism: Homo sapiens
Source: Harmonizome dataset GeneRIF Biological Term Annotations
Set type: biological term
Association: gene-biological term associations from literature-supported statements describing functions of genes
Measurement: association by literature curation

Genes (23):
- ITGB2 (integrin subunit beta 2)
- EFHD2 (EF-hand domain family member D2)
- SYK (spleen associated tyrosine kinase)
- PRKCZ (protein kinase C zeta)
- CCL2 (C-C motif chemokine ligand 2)
- PRKCE (protein kinase C epsilon)
- ABCB4 (ATP binding cassette subfamily B member 4)
- RACK1 (receptor for activated C kinase 1)
- PRKCH (protein kinase C eta)
- HIF1A (hypoxia inducible factor 1 subunit alpha)
- TYR (tyrosinase)
- CFLAR (CASP8 and FADD like apoptosis regulator)
- PRKCA (protein kinase C alpha)
- GRK2 (G protein-coupled receptor kinase 2)
- TRPC3 (transient receptor potential cation channel subfamily C member 3)
- SLC9A1 (solute carrier family 9 member A1)
- PLA2G4A (phospholipase A2 group IVA)
- RBCK1 (RANBP2-type and C3HC4-type zinc finger containing 1)
- PRKCD (protein kinase C delta)
- TYRP1 (tyrosinase related protein 1)
- PRKCB (protein kinase C beta)
- MITF (melanocyte inducing transcription factor)
- VIM (vimentin)
